core mediator complex
Dictyostelium discoideum, Gene Ontology annotations

A protein complex that interacts with the carboxy-terminal domain of the largest subunit of RNA polymerase II and plays an active role in transducing the signal from a transcription factor to the transcriptional machinery. The core mediator complex has a stimulatory effect on basal transcription, and contains most of the same subdomains as the larger form of mediator complex -- a head domain comprising proteins known in Saccharomyces as Srb2, -4, and -5, Med6, -8, and -11, and Rox3 proteins; a middle domain comprising Med1, -4, and -7, Nut1 and -2, Cse2, Rgr1, Soh1, and Srb7 proteins; and a tail consisting of Gal11p, Med2p, Pgd1p, and Sin4p -- but lacks the regulatory subcomplex comprising Ssn2, -3, and -8, and Srb8 proteins. Metazoan core mediator complexes have similar modular structures and include homologs of yeast Srb and Med proteins.

Identifier: GO:0070847
Synonyms: C mediator complex; S mediator complex
Parent terms: is a RNA polymerase II transcription regulator complex
Aspect: cellular component
Evidence codes: IBA biological aspect of ancestor; ISS sequence or structural similarity

Genes annotated directly (1):
- med7 (hypothetical protein): part of, ISS; IBA

Genes annotated directly: part of, IBA (12):
med31, med17, med14, med4, DDB_G0284281, med20, med6, DDB_G0281497, med18, DDB_G0273593, DDB_G0277311, DDB_G0273391

Genes annotated directly: part of, ISS (4):
- med10 (hypothetical protein)
- med11 (hypothetical protein)
- med22 (hypothetical protein)
- med9 (hypothetical protein)
